microRNA set: SASH3
Species: Homo sapiens
Database: miEAA, miRTarBase mature

microRNAs (5):
- hsa-miR-4669
- hsa-miR-3657
- hsa-miR-595
- hsa-miR-374c-3p
- hsa-miR-4436b-5p
